# myeloid leukemia

Organism: Xenopus tropicalis
Source: Alliance of Genome Resources disease annotations
Evidence codes: IEA electronic annotation

A leukemia that is located in myeloid tissue.

Associated genes (25):
- camlg (calcium modulating ligand): marker via orthology, IEA based on CAMLG (Hsa)
- cbx7 (chromobox 7): implicated via orthology, IEA based on CBX7 (Hsa)
- csf3 (colony stimulating factor 3): marker via orthology, IEA based on CSF3 (Hsa)
- erg (v-ets avian erythroblastosis virus E26 oncogene homolog): implicated via orthology, IEA based on ERG (Hsa)
- fgfr1 (fibroblast growth factor receptor 1): implicated via orthology, IEA based on FGFR1 (Hsa)
- gata2 (GATA binding protein 2): implicated via orthology, IEA based on GATA2 (Hsa)
- gstm1 (glutathione S-transferase mu 1): implicated via orthology, IEA based on GSTM1 (Hsa)
- gstt1 (glutathione S-transferase theta 1): implicated via orthology, IEA based on GSTT1 (Hsa)
- ifng (interferon gamma): implicated via orthology, IEA based on IFNG (Hsa)
- LOC100490385 (glutathione S-transferase P 1): implicated via orthology, IEA based on GSTP1 (Hsa)
- LOC101730710 (glutathione S-transferase P 1): implicated via orthology, IEA based on GSTP1 (Hsa)
- LOC116406461 (UDP-glucuronosyltransferase 1-1-like): implicated via orthology, IEA based on UGT1A1 (Hsa)
- meis1 (Meis homeobox 1): implicated via orthology, IEA based on CUP9 (Sce)
- meis2 (Meis homeobox 2): implicated via orthology, IEA based on CUP9 (Sce)
- meis3 (Meis homeobox 3): implicated via orthology, IEA based on CUP9 (Sce)
- mn1 (meningioma (disrupted in balanced translocation) 1): implicated via orthology, IEA based on MN1 (Hsa)
- mpl (MPL proto-oncogene, thrombopoietin receptor): marker via orthology, IEA based on MPL (Hsa)
- nsd3 (nuclear receptor binding SET domain protein 3): implicated via orthology, IEA based on NSD3 (Hsa)
- pdgfra (platelet derived growth factor receptor alpha): implicated via orthology, IEA based on PDGFRA (Hsa)
- pecam1 (platelet and endothelial cell adhesion molecule 1): marker via orthology, IEA based on PECAM1 (Hsa)
- pknox1 (PBX/knotted 1 homeobox 1): implicated via orthology, IEA based on CUP9 (Sce)
- pknox2 (PBX/knotted 1 homeobox 2): implicated via orthology, IEA based on CUP9 (Sce)
- snca (synuclein alpha): marker via orthology, IEA based on SNCA (Hsa)
- srsf1 (serine/arginine-rich splicing factor 1): marker via orthology, IEA based on SRSF1 (Hsa)
- ugt1a1 (UDP glucuronosyltransferase 1 family, polypeptide A1): implicated via orthology, IEA based on UGT1A1 (Hsa)

Further genes annotated to more specific terms (196):
abcc2 abcc3 abcg2 abl1 ace acsl6 agt akap12 akt1 anapc2 arhgap26 arid4a asxl1 bcl2 bcl2l1 bcl2l10 bcr bmi1 brd7 btg1 calr casp6 cbfb cbl ccna1
ccnd1 ccr2 cd36 cd36l cd40 cd86 cdh1 cdh3 cdkn1b cdkn2b cebpa cfh cfhr5 cflar chic2 chordc1 crebbp crkl csf3r ctla4 cxcr4 cyp1a1 cyp2a6.10 cyp2a6.2 cyp2a6.4
cyp2a6.5 cyp2a6.6 cyp2a6.7 cyp2a6.8 cyp2a6.9 cyp3a4 cyp3a4.2 cyp3a5 dlec1 dnmt1 dnmt3a e2f1 ephx1 erbb3 ercc1 ercc2 etv6 ezh2 f3 fadd fanca fancc fas faslg fcgr1
fcrla fcrlb fermt2 fermt3 fgfr3 flt3 gab2 gata1 gfi1 gfi1b gmps gpi gpx1 gsr hes1 hmox1 hoxa9 idh1 idh2 ier2 il10 il1b il6 irf8 itgav
itgb3 jak2 jak3 kat6a kdm6a kit kmt2a kmt2e kras LOC100486059 LOC100487054 LOC100487846 LOC100494106 LOC100494132 LOC100494460 LOC100495359 LOC100495518 LOC100497496 LOC100497957 LOC101730829 LOC101731511 LOC101734132 LOC105946059 LOC105946938 LOC116406858
LOC116406860 LOC116407927 LOC116410450 lpp mdm2 mhc2-daa mhc2-dab mllt10 mrtfa mthfr mtrr mybl2 myc ncam1 ncoa2 ncstn nf1 nos3 npm1 nqo1 nras nsd1 nup214 nup98 phf6
picalm plat plcb1 prpf8 ptpn11 ptpn11b ptpn6 rara runx1 sall4 samhd1 senp7 sf3b1 sh2b3 sh3gl1 sipa1 smad4 sncb socs1 sod2 spi1 srsf2 srsf4 stat5b svep1l
tcn2 tert tet2 tfpi2 tfr2 tgfb1 top2a top2b tp53 tyms usp15 vegfa vegfb XB22061511 XB22062350 XB5769266 XB5960289 xrcc1 zbtb16 zfp91 zrsr2

Identifier: DOID:8692
Synonyms: Granulocytic Leukemia; granulocytic leukemias; leukaemia myelogenous; Myelocytic Leukemia; Myelocytic Leukemias; Myelogenous Leukemia
Parent terms: is a leukemia
Child terms with annotated genes: juvenile myelomonocytic leukemia (11); atypical chronic myeloid leukemia, BCR-ABL1 negative (1); chronic myelomonocytic leukemia (6); monocytic leukemia (1); chronic myeloid leukemia (73); myeloid sarcoma (3); acute myeloid leukemia (161)
